Organism: Homo sapiens
Source: Harmonizome dataset GO Molecular Function Annotations 2023
Set type: molecular function
Association: gene-molecular function associations from curated gene annotations
Measurement: association by literature curation

Genes (29):
SIAH1, RNF19A, PPARA, DCUN1D2, RNF144A, SIAH3, RNF125, ZMYM2, MARCHF6, TRAF6, DCUN1D5, DCUN1D4, DCUN1D3, PRKN, RNF180, TOLLIP, MARCHF7, RNF19B, SIAH2, RNF14, ARIH2, RNF217, ARIH1, DCUN1D1, ANKIB1,
FOXL2, RNF144B, UBE3D, AUP1

Gene list: ubiquitin conjugating enzyme binding
Interacting selectively and non-covalently with a ubiquitin conjugating enzyme, any of the E2 proteins. (Gene Ontology, GO_0031624)
Link: http://amigo.geneontology.org/amigo/term/GO:0031624
